Organism: Homo sapiens
Source: ENCODE eCLIP, as collected in the RBP Gene Set Collection v1.0
Content: genes whose RNA carries reproducible eCLIP peaks of the protein in the named cell line

Bound RNAs (2270):
RAB7A, AP3D1, MTFR1L, PITPNA, ZFTRAF1, RAB1A, KPNA6, GNB1, MORF4L1, SBNO2, H1-2, ZNF697, ST3GAL3, WAC, RPL41, ANXA2, RCC2, LINC02476, SPACA6, TPTEP2-CSNK1E, GATA1, DCAF5, RNF2, IDI1, KPNB1-DT,
HOOK3, LIG4, DMPK, CHTF18, FNDC3A, CD81, SPRED3, KMT5C, TAF1, UBR3, ARPC4, SRP14-DT, MICAL3, SLC7A5, TXLNG, TNS1, NCOA3, RIC8A, PNPLA2, MYL6, CENPO, PISD, MYO18B, BET1, TNIK,
HBS1L, MAFK, USP22, LIME1, ADGRB3, GLCE, CPNE7, HOXB2, PIP4K2A, CASP9, MBD5, PDCD10, MAP3K2, TMEM184B, ZNF367, ACBD6, PKN3, RNF24, FLNC, STIP1, FKBP8, YWHAZ, SLC19A1, GPC5, CHD9,
RBM33, POFUT2, OMA1, ANKMY1, CORO7-PAM16, IQSEC1, MIDN, PCMTD2, TPD52L2, SLAIN2, SOX12, USP48, NFE2L2, UBE2J2, DLG1, DHRS3, SRSF1, NDUFC2, PUM2, KLF10, TC2N, ABT1, PFKL, TBCEL-TECTA, LUZP1,
RSPRY1, LMBR1L, CEP120, ERCC2, SVIL-AS1, CAPRIN2, NSL1, SNAI3-AS1, MAD1L1, XACT, GRIN2C, LINC01011, SSBP1, WIPF2, TNKS, MIB2, CXXC5, DEF8, ARL4A, FOXRED1, USP6NL, CDC42, PLXNA1, NUP133, QDPR,
ZMIZ1, FAM171A2, BIRC6, PHIP, ZNF117, GLE1, ARHGAP6, KSR1, ANKRD17, ANKIB1, UPF1, BTBD7, KLHDC4, MATCAP1, NCAM2, PLOD1, WDR1, KMT2A, LRPAP1, IBA57, QPRT, TMEM9, ITGB1, ST6GAL1, INPP5B,
DRAM2, BRD10, TSPOAP1, LRP5L, C19orf81, PTPN23, LINC00482, ASPH, LRRC56, ZFAS1, HAPSTR1, SUPT5H, MSH5-SAPCD1, SHC2, RPS28, CPSF7, MBD2, EP400, CSRNP1, KLF9, ZFAND1, CR1L, RAB11FIP1, ARHGAP18, CTCFL,
TXNRD2, RSBN1, ZNF512B, LINC00534, CLPTM1L, RABGGTB, NAB1, ZYX, UGCG, PGGHG, UQCRQ, CALM1, ACSF2, RAB4B-EGLN2, PPIA, PRR5, C10orf88, U2AF2, ZNF133, POLD2, DAGLB, TTF2, INPP5A, TTN-AS1, C22orf39,
HOXB8, TNNT1, BCAR1, PABPC1, TSC22D4, GPHRA, KCNQ1OT1, TFCP2, ADD3, ATP9B, PPP1CB, TGFB1, GCNA, SLC7A11, FAM219B, DHRSX, ANP32A, RRM2, PLEKHA5, ATP8B3, VPS37B, LINC01089, CUL1, TRAPPC10, TRAPPC12,
FCHO1, DLK1, HAGHL, MED13, COPB1, SAPCD1, SPG7, PALS2, AFDN-DT, ZNF770, RXRA, TBCD, MELTF, GFPT1, TRMT2A, RAI1, VPS13D, UNKL, TRAF4, LZTS2, ELOVL7, MLXIP, CHTF8, UBAP1, DENND1A,
RFX3-DT, WDR83OS, KDM5C, ATF7IP2, RGL2, PNPLA7, MSH6, SCARF1, EHBP1L1, KLK1, NUP58, VCL, NPHP4, MC1R, MED13L, PARD6G-AS1, FBXW4P1, USP12, EIF4A1, CORO7, CBL, ZMYND8, GLI4, RNMT, SLX9,
FGD5-AS1, SLC45A4, FAM89B, FZR1, PACS1, PPP3CA, SART1, WDR13, SATB2, TRAF3IP2-AS1, SFT2D1, TXNDC5, TMBIM4, RASSF10-DT, GET4, PDSS2, CD63, FNDC3B, KCTD15, ZEB2, LRRC8D, OSBPL5, TRAPPC9, EGR1, WDR43,
HJURP, ZZZ3, FLOT2, SRSF6, MLLT10, FANCI, TBCEL, MROH1, OVOL2, FBXO34, RANBP3, CHID1, EFHC1, METTL22, SDC3, AFF4, LINC00106, CRACR2B, BET1L, RNF166, RICTOR, GLCCI1, PSME4, SDF2, BRAF,
TNFSF9, THAP2, NCOA6, NQO2, ATF3, PTOV1, RBFOX2, PI4KAP1, EXOC5, DYRK1A, NSD2, DERPC, MLH1, ADAMTS14, SMYD3, C1orf159, KIAA0232, WT1, PROSER1, AMFR, BEX4, EIF2S2, SOCS2, AACSP1, HIPK1,
DBN1, ARHGEF1, E2F3, CIZ1, SELENOW, TAF9, KIAA0319L, AKAP17A, F11-AS1, ARFGEF1, SERPINB6, PTMS, KMT2E, EEF1D, IMPACT, LINC01237, KDM2A, HNRNPR, NT5DC2, EDF1, ZNF316, SINHCAF, VAMP2, LINC01606, KAZN,
MKLN1, CORO1C, SRCAP, UBE2F, KCNN4, LINC02566, CREB1, ALDH16A1, EHBP1, INAFM1, RRP1, BID, TPRN, PTH2R, MBOAT7, NFATC2, MIR638, MYRF, TGIF2, KCTD3, AGO1, PHPT1, HMGCS1, TCF12, TMEM143,
PCBP2, ACER3, FN3K, DHX29, HPCAL1, PDS5A, NFE2L1, FAR1, TBC1D22A, MCM7, FAM78A, ZCCHC7, GABRE, GTF2IRD1, CAPN15, PABPC1L, DCP2, BTAF1, DCUN1D2, ZNF627, PHF20L1, ATG2A, ITGA5, UBXN7, STAU2,
MGAT3, RGS12, RAN, FOXP1, MEF2C-AS1, NUFIP2, CD46, RHAG, CD2AP, HCFC1, NUP210, SNAI1, GOLGA3, CUX1, OR51B5, MINK1, DGCR8, IFRD1, TAGLN2, FGFRL1, TSLIG3B, CCDC6, HDAC5, VIM-AS1, CCDC26,
FGD6, EIF4G1, SMG7, INTS11, NFIX, KDM4B, DEDD2, ST3GAL4, PHF23, ABHD5, PRAME, LINC01311, PNKP, CROCCP2, HOXC6, CENPC, NPR2, ACVR1B, TAF15, KBTBD11-OT1, NUBP2, EPS15-AS1, TRADD, RPS6KC1, GALNS,
NHSL3, DDX39A, PPP2CB, GNA11, FAR2P4, MARK4, IST1, LRRC24, PDCD6-AHRR, TUBGCP3, HOXC8, ENSA, LRFN1, LINC00205, ATP13A3, HOXC9, PKD1P6, MVD, MCRIP1, ZNF432, TAOK3, C11orf24, EEIG1, UCK2, RIF1,
RNF32-DT, SEC24B, TRIM11, RAB3GAP1, CTB-1I21.1, EXOC3, UBA6, MAP1LC3B, ARHGEF2, DNM2, PAQR8, FADS3, TRPM7, WASL, NIBAN1, FSCN1, CHASERR, LINC02320, KDM6A, HYOU1, BCL2L2-PABPN1, ASH1L, PALM, PMM2, ZNF514,
SLC39A7, PIEZO1, DSCR10, CEP57, CARHSP1, IER2, WWP1, FURIN, NAT14, SRPK2, AP1G1, UBE3A, CLN6, TTLL3, CSKMT, ITPKA, DTX2, TLE5, NUS1, COQ8A, ANK1, CCDC97, FGFR3, IWS1, MGAT4B,
EWSR1, HEXIM2-AS1, CELF2, GPHRB, CFAP410, TCF25, TEX22, ZNF12, ANGEL2, TOP2A, RSF1, CLTCL1, ZNF644, FOXO3, EOLA2, ENOX2, PPP4R3B, NCSTN, CFL1, FBXO7, LINC03071, RPL17, PPP1R12C, LINC01667, PKNOX1,
GATD1-DT, COG3, FARP2, CNOT6, PI4KA, UBE2F-SCLY, IER5, FN3KRP, ZNF275, MED15P9, MRPL21, SNAPC1, MNT, MTURN, TCF3, DNM1, ZBTB7B, ZFAND6, COL18A1, NSD3, TCFL5, SRRM2, TMED10, HAUS8, TRAK1,
SKI, NCK2, AGRN, RPL10, POLA2, MAPRE1, TERF2IP, KLHL22, ANKS6, R3HDM1, PRSS21, ABCA2, CRTC1, CSDE1, HOXB7, MALAT1, USP34, WNT5B, YTHDF3, SREBF2, UBE2I, BRI3, PKP4, POTEE, SSU72,
SLF2, ZNF394, PRPF38A, LINC01029, NEBL, ACAP3, CCDC9, RPL22, MBD3, P4HA1, MXI1, POU2F1, MGAT5, PPP1CC, SLC66A2, IKZF1, ARHGEF10, SSBP2, SF3B1, CDK17, BTG2, GNAS, NFKBIA, ERI2, KANSL1,
APLP2, PPP2R5E, VAT1, MTCH1, KDM5B, MOCS1, CDC42SE2, CNN2, CHFR, TMEM164, HDGFL3, PAK2, RPL21, SCIRT, PTPRJ, RNASET2, MIR4435-2HG, MICA, COMT, CLCF1, ZNF280C, FBH1, GATAD2A, CPEB1, PFN1,
FASTK, GTPBP6, ARID1A, ANKLE2, IKBKG, PAN3, AGFG1, RAC2, DENND4B, CASP10, LUC7L3, HDAC6, PGRMC2, MPHOSPH9, OAZ1, SMIM15-AS1, ZNF326, CSNK2A2, TOP2B, TMEM238, COX20, MAP2K5, DIDO1, CENPX, TMEM91,
SCAF4, VKORC1L1, ZNF638, UBR4, JARID2, GPATCH8, CDC42EP1, MXD3, UBALD1, ZNF84, CEP192, LYPLA2, ARL15, PPIG, IL18BP, PDAP1, SLC25A13, SUN1, ANKRD52, TBKBP1, CREG1, CLCN7, ATP5IF1, ANKRD10, TEN1-CDK3,
FAM222B, ARID3A, MYADM, ARCN1, STXBP5, DLEU1, HNRNPH3, SLC75A1, BRD4, LINC02887, TNXB, NDUFA13, INO80, GATA2-AS1, RAB11FIP3, ZNF467, GSEC, CDCA5, FANCL, PRRC2B, CNIH4, FANCB, PRKCB, BAZ2A, ZKSCAN2-DT,
PLPPR3, AK6, STMN1, YJEFN3, HNRNPL, TBCE, MSMO1, RRM1, HIRA, PPP1R37, ZFPM2, SUGP1, UBR2, NOC4L, POLE, SUPT3H, IREB2, MIR497HG, KLHL24, TM7SF2, SLC25A39, BLVRB, ORC3, MOB1B, KIAA0513,
CUL3, STRN4, ST20, UQCC1, PTP4A2, GAB2, FOXK2, LMO4, USP24, KBTBD2, SLC7A1, TAS2R14, SSX2IP, KCNJ15, GPR78, KMT2B, ARRDC1, ZBTB34, RELT, ZNF768, PRR4, ASPSCR1, NECTIN2, FAM20B, NELFA,
ABI1, PPP2R3B, JADE1, TMPPE, FAM117A, OPRL1, ARFGEF2, TGIF1, PPIL2, SDF2L1, SAP130, PITPNM1, LRIG2, ORMDL3, TCF20, MED15, NHLRC4, KLF11, LINC02878, SLC27A5, LARP4B, PHF13, SQSTM1, KPNA4, ANP32B,
USP54, NFIC, GUSBP1, MCRIP2, JAG2, TMEM120B, ABCC4, ARK2N, HMBOX1, AQR, ETS2, HNRNPF, RNF126, MTREX, TTBK2, LMNTD2-AS1, PPARGC1B, WDR4, MIDEAS, MEPCE, TNRC6B, C19orf12, BCL6, FKBP11, RAD23B,
LRP5, TPR, FLJ46284, HSPA5, SEMA7A, GALNT2, CDK3, NPLOC4, EPN1, ETNK1, CANT1, HBG2, ANXA11, FBXL19, PANX2, NCOR2, SMDT1, SCAMP4, EPM2AIP1, USP10, MCU, NCOA2, ATP5MF, RABGAP1L, TMEM18,
HNRNPD, HMGB2, TSLIG2, STK25, WDR27, MIR17HG, TRIM65, TMEM181, NKTR, RNF139-DT, ZFPM1, LINC00923, UPF2, SACK1A, RHBDL1, ZNF609, ZNF787, BBC3, SPON2, RCOR1, NDC1, CCNG2, ANKS1A, SNRNP70, GABPB1-AS1,
SCAP, NIBAN2, GPR162, MSH2, PROSER2-AS1, MRPL12, NOC2L, NBAS, KMT5B, LARP1B, ZBTB18, ZNF598, MLF1, AGFG2, TSC1, HIC2, GPSM1, PCMTD1, CHD1-DT, SPPL3, CALM2, ZNF605, PTS, PLD1, SZRD1,
EEF1A1, MCPH1-AS1, ZNF518B, ATP8B2, STARD9, PPP4R1L, AKT1S1, PHF3, MAFF, CTCF-DT, IDUA, BCL2L1, ISYNA1, STXBP1, PACSIN2, ZBTB2, ATXN7L3, UBE2K, ARHGAP12, EIF4G2, RPL8, NR2F6, ZFPL1, MPC1, LINC02432,
ATF5, PKD1P6-NPIPP1, COPA, UBE2E3, NIPA1, LINC00958, XPOT, DCUN1D3, IP6K2, BNIP3L, UBE2E1, PTMA, SPIRE1, DAPK1, MIB1, HOXC4, SARAF, PKD1, NUDT14, PRKCSH, WWOX, PKP3, ARVCF, GARRE1, TTC3,
SLC5A3, ZDHHC14, GATA2, CFD, RPLP1, RPSA, ACSF3, ARF3, NUB1, IFITM10, SCART1, RCOR3, NOXA1, STK11, FAM53B, KAT6A, GMPS, SNORD88B, LARP1, SIRAL2, STAT5B, BRD9, SETD1A, POLR2A, PLBD2,
BTF3, ILF2, RER1, TSPAN32, ADSS1, KLHDC10, ELL, HSDL1, SPI1, RPL15, NRSN2-AS1, HNRNPK, EED, HINFP, SSH1, SFMBT2, PPM1F, PLEKHB2, TMEM165, SAR1A, SNHG29, SLC37A3, STAT3, TMLHE, SEMA4C,
SCAF8, PRMT2, ZNF706, SIN3A, CALML4, NDRG1, RTN4, GYG2, SLC12A4, ELOVL5, KDELR2, NDUFC2-KCTD14, HERPUD1, ARL6IP6, TIMM13, IL23R, C8orf44, EHD2, SLC9D1, KCNAB2, BCAT2, USP3, MED25, TJP2, SCARB1,
LSS, SH2B3, MZF1, SIRT7, DTX2P1, WNK1, ZNF148, R3HDM2, ITGA9-AS1, TJP1, ARID1B, MRPS6, ASMTL, RPS6KA3, SPATS2, YIF1B, SERGEF, MRFAP1, RNF44, NDUFB2, GPAT3, TRIM28, FLVCR1, MTA1, TFG,
DIPK1B, AKAP8, GUSBP18, EPC1, NAA15, BLCAP, MGC4859, THRB, UBE3C, SMCO4, SDF4, MAP3K1, MED16, HDGF, CDC34, EPPK1, SLC38A10, FAF1, MCL1, MICALL2, TNK2, ZNF850, THRA, NDUFS7, HOXB9,
RB1, SEC16A, ADK, TERF2, HIVEP1, ADAT3, PTPRVP, PAK4, SRPK1, AMPD2, LMNB2, CNOT6L, BAIAP2L1, MOSMO, ZBTB4, ABCA11P, IGFL2-AS1, PDLIM5, REEP5, RAP2C, HNRNPDL, TMEM161B-DT, LUC7L2, LAMA5, DLG4,
MIR3667HG, DOT1L, ACVR1, ZNF580, ARHGAP5, MMP17, UBA1, EIF1, RALGDS, GLUL, SSBP3, EPC2, DBF4, ARL6IP4, PRR5-ARHGAP8, ESRRA, CCDC57, CCNK, IQGAP1, SUDS3, NCKAP1, DCAF6, TNRC18, UBQLN4, ACTN1,
GZMM, HEPH, BCAT1, MBNL1, CDK6, GPBP1, UIMC1, FUBP1, PER1, G3BP1, ZGPAT, SPPL2B, NFATC1, AGO2, ARPC4-TTLL3, ZNF692, RPL36, AGPAT2, MORC3, SPART, MBNL2, ANO9, KLC1, TET3, NCOA1,
SLC4A2, HBE1, SRSF10, PLEC, MEF2A, ABL1, BTG3, BNIP3, FBRSL1, TRRAP, PTBP1, RRBP1, MIR4713HG, NSMCE1, CSRNP2, AKT2, APBA2, ABCC1, ZBTB5, MECP2, FAM110A, KCTD5, TBPL1, ATP6V0C, LINC01524,
NCLN, PHF10, FBXL3, FBL, TRIP12, USP32, SH3YL1, GUK1, PIK3CA, PRAF2, ABO, SGTA, YES1, IQSEC2, STX4, POMT1, PYCR1, PPM1K, PRSS16, ULK1, POLR2E, TNFAIP3, UBXN6, KIF16B, POTEF,
KIF2A, CLTC, PIAS4, TAF1D, KMT2C, NLGN2, DGAT1, CSNK1D, EMC10, FTCD, BBS4, GNPTG, PAX8-AS1, NEK7, HUWE1, PPP6R2, IRF3, UAP1, CEP104, GRB10, GCLM, MITF, CNOT1, NIFK-AS1, SGPL1,
ARAP1, ATXN2, RNF187, GALNT5, CPAP, DYNLL2, ST20-MTHFS, DEAF1, AGPAT5, RNF214, BICRA, TMEM63A, RAB11B, DNAJC6, MAP4K4, SNAP47, MADD, SPAG9, HSPG2, KDM4A, EHMT1, CARD9, HDAC7, SNX8, ASXL1,
MDM2, TSC2, TBC1D14, AZU1, LINC01748, ZNF767P, ZFYVE28, FNIP1, RAB10, GPR107, CYC1, PRMT1, WBP2, H2BC5, C19orf48P, HOXB3, PPFIA1, CCDC106, TPSP2, ZNF707, PLA2G4B, LDB1, JUN, YWHAH, CCNL1,
NDST1, CEBPZOS, RAB27A, DUSP11, NFIA, BCAN-AS2, VMP1, RHOC, CHD6, ZNF833P, MRPS16, BRWD1, STEAP1B, ICAM5, SERTAD2, TBL1X, WDR70, MAP3K7, YY1AP1, BBX, LINC00470, CCT6A3P, EOLA2-DT, DCUN1D4, HDGFL2,
TMEM74B, DUT, EZR, ATF7-NPFF, HNRNPA1, IVNS1ABP, VEGFA, VPS26C, UVSSA, ATRX, CDC42SE1, FOXP4, SEC13, PLXNA3, CNST, RBM4, SLC25A28, MAMDC4, AFDN, CLASP1, SUMO3, CYBC1, CDK19, ATF1, SEC62,
JPT2, CLIC1, SCNN1D, THUMPD3-AS1, SESN2, GFOD1, PFKFB4, DBNDD1, ADGRL1-AS1, QKI, KLF3, ERI3, XRCC3, PEDS1-UBE2V1, DDX5, WDTC1, MUC20-OT1, CDC42BPA, KPNA1, RAB35, CYP51A1, BORCS8-MEF2B, TMSB4X, KRTCAP3, ATMIN,
DUXAP9, CRYBB2P1, ZBTB7A, CYBA, TRPS1, LAS1L, ECI1, TRAPPC6A, FKBP2, PRIMPOL, KIF13A, MAP2K2, SEC63, HNRNPA1P5, WDR26, MLLT6, DNMT3B, SLC9A1, SLC1A5, ARF1, RPL17-C18orf32, EIPR1, EXD3, ZFAND3, NOL3,
SENP3-EIF4A1, FAM168A, COG5, MYH10, CCDC61, TP53, BCORL1, THOP1, LMAN2, ANKRD20A21P, PCF11, GRTP1, SGMS1, STXBP2, PLCXD1, RPL35A, TMEM129, EXOC3L4, ERV3-1, CBX5, RSBN1L, KCMF1, WDR6, LZTR1, STK24,
RPS24, HSP90B1, MATR3, EMP3, DHX15, XPNPEP3, ZNF451, ORC1, RANBP1, MIRLET7IHG, SOCS5, TLK1, CAMKK2, JUP, AFAP1-AS1, CSAG4, PIGG, FBXL17, LINC-PINT, ATP5MF-PTCD1, PCM1, OGFOD2, ZBTB20, MIR4479, WDR45B,
BTBD2, RPL38, PRPSAP2, PPP1R14C, G2E3, CPED1, KMT2D, SF3A2, UBB, ZFYVE21, MAP7D1, ZNF280B, CTBP2, NBPF11, TOR4A, HEXIM1, FDFT1, FADS2, HNRNPLL, IL20RB, CCNY, KDM3A, DDB1, CEP72, CDCA2,
CUL4A, RIT1, NEAT1, LIG1, SLC22A20P, PCBP2-OT1, TCEA3, LASP1, SENP2, HNRNPUL2-BSCL2, ATXN7L1, AGAP1-IT1, NUDT16L1, GNB2, RAF1, RBM14-RBM4, UBE2W, TNFRSF1B, PLEKHH3, TASOR2, GPAA1, COLGALT1, PTK2, ATXN2L, HDAC4,
TRAP1, RABGEF1, OPLAH, ATP2A3, HOXB-AS1, NAPA, NECAB3, ZNF217, SLC9A3-AS1, RAD21, PPP2R2D, TNFRSF10B, SNHG10, ARL8A, GRK2, AKAP8L, RABL6, SEPTIN5, TTYH3, SUMO1, RAP1A, HIPK2, RBX1, GDPD5, MAEA,
CHCHD3, SLC12A7, MAPKAPK2, FADS1, MSI2, MEF2D, DVL1, RBM26, KCNC3, PLXNB2, MMP25-AS1, STAU1, FUBP3, DPH7, UNC5B, IGF2BP3, THRAP3, FAR1-IT1, ANAPC2, SRSF4, FRMD8, LDLR, MRPS30, FEM1C, LRCH3,
AEBP2, COX7A2, AKAP11, RC3H1, R3HDM4, SNX9, ATOSA, ROCK2, UPF3A, PUS1, PCSK6, RPL22L1, RASA3, ZSWIM6, HNRNPUL2, EHMT2, FYTTD1, DDAH2, CTDNEP1, USP33, SUZ12P1, CFLAR, ELF4, BLOC1S5-TXNDC5, WASH8P,
RUNX1, AAK1, PURA, SYNGAP1, STX3, EPIC1, ZNF726, NAMPT, OXR1, P3H3, RHEB, PNN, CPLANE2, JAK2, NASP, ASNSP1, PLK1, PRDM2, RASA3-IT1, CREBRF, PGBD2, ESRRB, TPTEP1, UBAC1, PHYKPL,
MIR210, LRRC14, ELF2, CHMP4B, MRPL28, CSPP1, CREBBP, CERS2, ADARB1, ARHGAP19-SLIT1, PHF19, SNHG3, C8orf44-SGK3, WEE1, PSMD13, NR2C2, P4HA2, ZRANB3, JMJD7, DCTD, LTBP4, FAM76B, CBFA2T3, SH3BP2, KNOP1,
PTPN12, PPP6R3, TPST2, GOLPH3, NACC1, BCOR, ACTB, DPH1, CAPZB, ZC3H3, RREB1, ANO10, HSPA4, EIF2S3, KCNIP2, ZNF655, LSM8, EZH1, ORAI3, ZNF621, FBXO22, PGS1, TXN, SPN, ZBTB1,
KMT5A, ROR2, MAFG, SLC39A10, SLC11A2, RASGRP2, GSE1, SLC67A1, ZNRD2, SMCHD1, KLHL26, PRMT2IP, GNAS-AS1, PTP4A3, HNRNPU, ZMYM2, SEPTIN2, KIFC2, LINC00963, RPS10-NUDT3, TARBP1, SS18L1, WSB2, BRD2, PLSCR1,
TEAD2, ZFYVE9, RAD51B, TRAF7, PIP5K1C, MYC, SLC38A2, ATL3, LGI4, BAP1, DYNLT2B, CIC, TRAF2, RBM3, DTX2P1-UPK3BP1-PMS2P11, COPB2, IKZF5, GFOD3P, PNMT, GABBR1, SND1, UBE2V1, CAT, PGAM5, SOS1,
NADK, IMMT, H2BC11, AHDC1, BARD1, TNPO2, NUCB1, LONRF1, KDELR1, FBXO11, G3BP2, PIK3CB, GAS6, SKIL, TMEM161B, IMPDH1, ARFGAP1, MIER2, LPAR2, CD2BP2, SYNGR2, ELOVL1, GOLGA4, TYK2, STRBP,
WARS1, RAB40C, SLC25A36, LINC02987, KDM6B, ZFP91, RSRP1, SBF1, NLRP1, UBALD2, SPRED2, PFKFB3, SEPTIN9, MXD4, SIRT2, CSNK1G1, EGFL7, CHPT1, TANGO2, SACK1H, PIP4K2B, TRIP6, ANKRD12, TUBA1C, COP1,
NOTCH1, B4GALNT4, ABL2, TRIM25, MARCHF7, TM4SF19, RGP1, SELENON, BAHCC1, PIK3C2A, RHBDD1, INPPL1, KHDC4, RNH1, KAT2B, H2AZ1, MLLT1, QSER1, PNCK, ACVR2B, PPM1G, PABIR2, KMT2E-AS1, MTG2, MAPK8,
ARFRP1, DRD4, DAB1, ARL5A, CYBRD1, ARMCX3, TOLLIP, PCSK9, CSNK2A1, MEGF6, RAP1GAP, FAM178B, HABP4, SPESP1, PDE4A, TAL1, GRAMD4, RHOBTB3, RSU1, REXO1, ATP11A, NFRKB, ATG2B, CSNK1G2, UGP2,
MRPS18C, HDLBP, PAPOLA, PIGQ, PHF7, TPCN2, KIDINS220, CDC42BPB, ZNF428, TSKU, ECPAS, MNMIP1, ZBTB22, LMBR1, ERF, MAP4, E4F1, HMGB3, LINC00641, SELENOO, CDK16, BPHL, GNAQ, CDK1, TFPT,
CHMP6, ARHGAP19, ATG16L2, HERC4, TSPAN4, C19orf25, INPP5E, RCC1, IL11RA, ATP1A1, AGAP1, PRR15-DT, DGCR2, MKNK2, DHDDS, CHD7, PGAP6, IGF2R, CHD1, PRKAA1, PIM3, TMEM259, BAHD1, THUMPD2, ASPNAT,
RIPOR3, DGLUCY, C21orf58, PDXK, CHD2, PPP1R3F, POGZ, PTP4A1, PABPN1, RTL10, CTSD, TAF7, CMIP, EIF5A, INTS1, CARS1, SFSWAP, AMD1, SLC38A4-AS1, PALS1, CYTH3, TECPR1, PPP1R12A, AKIRIN1, SIK2,
BSG, DARS1, PCGF3-AS1, FDPS, IGF2BP2, LMF1, DCAF15, PAM16, ZNF442, NAP1L1, PPARD, KCTD9, KCNH2, DAZAP1, TMEM214, LAPTM4A, SH3GL1, PKM, SSBP4, GSK3A, LMNB1, ACSL3, CARS2, TGIF2-RAB5IF, SON,
KLF16, PNRC1, CSTF3, ZNF441, DNAH14, WASH7P, GADD45A, PSMD12, RPL31, NME4, CTTN, RBM10, RPRD1A, NDRG2, DSTYK, SF1, DOCK8, CBX4, GATD1, LRRC41, TRIM24, PANK4, FAM219A, TGFBR1, TIPARP,
CHST11, LIN9, KDM2B, AMDHD2, GPX4, MUC4, ANTXR2, LINC01118, ZNF384, MIR142HG, P2RY11, AIG1, LCAT, HMGCR, SLC20A1, PRELID2, MED22, ACTR3C, ADAM17, SCAF11, ANKRD20A11P, SCRIB, C6orf62, MAP3K5, FHIT,
PARP4, HOXB-AS3, EIF4E, CTBP1, MELTF-AS1, C1QTNF12, ACTN4, MIRLET7A1HG, MTHFD1L, CNOT3, CTDSPL, INO80B-WBP1, TRIM52-AS1, SNX5, RARA, S100PBP, PLPPR2, ZNF581, CNOT2, ZFX, XYLT2, PIM2, CARM1, HNRNPA3, NUDT3,
NUCKS1, TMUB1, GPSM2, ANKRD28, SEPTIN1, HS2ST1, ZDHHC8, TM4SF19-DYNLT2B, HMGN2, EDEM1, UBE2D3, AJM1, SLC48A1, TMEM38B, RNF213, TBL1XR1, RASSF3, GPI, DGCR6L, CCNH, PDCD6, PPP2R5C, SREBF1, SAMD4A, MIR1914,
TAB2, ABHD17A, ACTR3, DLEU2, AHRR, CLOCK, OBSCN, LRRFIP1, NDUFA11, DRC4, URI1, LINC01169, SYNCRIP, MGRN1, GAK, RHOF, FOXK1, PCNT, SMARCA2, SLC6A9, IMMP1L, AKT1, MAP2K7, MGAT1, ZNF444,
YY1-DT, PCBP4, ZNF721, D2HGDH, USO1, CYRIB, ATN1, HAGH, ICA1, MFGE8, KRABD3, ASPM, FBXW7, STMP1, FBXO31, ZNF160, VAPA, JDP2, ASB1, DYNC2I1, CTNNB1, SLC29A1, YWHAE, ARID4B, KLF6,
SORCS1, ZNF276, CYB5R3, CCM2, SLC6A8, RBBP4, ZBED1, PTPRS, TULP4, PLXNB1, PHKB, HK1, PPP1R18, NFIL3, XPO1, USP49, UBE2R2, ATIC, NPTN, CDYL, SAP25, ELOVL6, TMEM39A, PRKCA, AKNA,
CPZ, SLC35H1, LARP4, PRH1, RGS20, NPIPA1, SIK3, TAOK1, CACUL1, MDM4, TENT4A, MAZ, BICRAL, SH2B1, NELFB, PICALM, MALSU1, WDR5, EEF1AKMT2, AGPAT3, SPEN, ASCC1, KHNYN, CEP170B, CRTC2,
GIPR, PHRF1, PPAN-P2RY11, DDX3X, ANKRD11, DNAJB6, ADGRD1, CLIC4, GAB3, ST3GAL2, TPD52L1, CYTH1, LENG8, TMPO, FTX, AGAP3, DENND4A, GRK6, EGLN2, ARHGAP35, SHLD2, PRPF6, AKAP10, ADCY7, DDX17,
PPAN, CPSF1, FOSL1, CHLSN, MBD6, AP2A2, FUS, NR4A2, CLK3, CSNK1E, POMGNT2, SDCCAG8, POM121C, SLC7A6, CAMSAP1, FASN, C11orf68, EVI5, RPS9, DLG5, BCR, BMS1P4-AGAP5, MYL12A, TBX1, NET1,
HBP1, AP3B1, TMC6, RBCK1, QSOX2, POLR2H, TRIB3, PSMA1, KDM4C, PRR7, TAF4, RBM38, MEF2B, RAB28, APRG1, PTTG1IP, MIPOL1, MOB3B, ARHGAP27P1-BPTFP1-KPNA2P3, CNOT12, TPM4, TFRC, SMURF2, SPSB3, PSMG4,
LRRC59, NUMB, ATP5PF, SIRT3, RASA2, USP36, ADGRL1, BMS1P4, FICD, TBC1D31, TMEM276-ZFTRAF1, GSK3B, FER, MACROD1, GNB1L, TMEM161A, SMAP2, RPLP2, KCTD7, SET, TELO2, GRAMD1A, C8orf82, PKD1P3, ATF7,
LSM12, ASIC4, CAPN12, MTCL2, UBR5, FAM89A, NPM1, TSNARE1, PTGS1, PAXIP1, LRCH4, ZDHHC11, ZFP91-CNTF, NUMBL, KIFC1, PPIF, NOL4L, BCL9L, B3GNT2, RBM14, RBPJ, HELZ, HAPLN3, CGGBP1, SLC71A1,
FLNA, DOLPP1, TNFRSF12A, ZNF775, USP15, LONP1, LAPTM4B, AHNAK, GAB1, GLB1, DHX9, MIR210HG, TOP6BL, LDLRAP1, B2M, TRIM41, HNRNPUL1, UBP1, PTCD1, PCGF3, CTDSP1, FTH1, PCBP2P2, CD99L2, PSAT1,
UCKL1, JMJD7-PLA2G4B, NCAPG2, SIRT5, PFKP, C6orf89, ERP44, USF2, LRRC4B, BMP2K, EZH2, TRABD, MYL6B, KDM3B, TMEM135, GABRG3, ANAPC4, HNRNPAB, PEX14, KRT8

RNA-binding protein and cell line: CSTF2T K562
